Organism: Mus musculus
Source: Gene Ontology annotations
Aspect: biological process
Evidence codes: IBA biological aspect of ancestor; IEA electronic annotation; ISO sequence orthology; ISS sequence or structural similarity

Genes annotated directly (3):
- Dpyd (dihydropyrimidine dehydrogenase): involved in, IEA
- Upb1 (ureidopropionase, beta): involved in, ISS; IBA; IEA; ISO
- Dpys (dihydropyrimidinase): involved in, ISO; ISS PMID:8307005

GO term: beta-alanine biosynthetic process
The chemical reactions and pathways resulting in the formation of beta-alanine (3-aminopropanoic acid), an achiral amino acid and an isomer of alanine. It occurs free (e.g. in brain) and in combination (e.g. in pantothenate) but it is not a constituent of proteins.
Identifier: GO:0019483
Synonyms: beta-alanine anabolism; beta-alanine biosynthesis; beta-alanine formation; beta-alanine synthesis
Parent terms: is a amino acid biosynthetic process; is a non-proteinogenic amino acid biosynthetic process
